Organism: Homo sapiens
Source: Probes & Drugs

Targets (5):
- CA2 (carbonic anhydrase 2): biochemical pActivity 7.13
- CA1 (carbonic anhydrase 1): biochemical pActivity 8.05
- CA7 (carbonic anhydrase 7): biochemical pActivity 7.41
- CA9 (carbonic anhydrase 9): biochemical pActivity 7.27
- CA14 (carbonic anhydrase 14): biochemical pActivity 8.12

Compound: PD119771
